GO term: regulation of ruffle assembly
Species: Danio rerio
Database: Gene Ontology annotations
Description: Any process that modulates the frequency, rate or extent of ruffle assembly.
Identifier: GO:1900027
Synonyms: regulation of membrane ruffle formation; regulation of membrane ruffling
Parent terms: is a regulation of plasma membrane bounded cell projection assembly
Regulates: regulates ruffle assembly
Child terms with annotated genes: negative regulation of ruffle assembly (2); positive regulation of ruffle assembly (3)
Aspect: biological process
Evidence codes: IBA biological aspect of ancestor

Genes annotated directly (1):
- sh3yl1 (SH3 and SYLF domain containing 1): involved in, IBA

Further genes annotated to more specific terms (5):
arhgap24 eps8l1b eps8l3a eps8l3b si:ch211-247j9.1
